microRNA set: DNA strand exchange activity (GO:0000150)
Species: Homo sapiens
Database: miEAA, GO Annotations indirect mature

microRNAs (145):
hsa-miR-490-3p, hsa-miR-6877-3p, hsa-miR-6872-3p, hsa-miR-564, hsa-miR-219a-1-3p, hsa-miR-3689d, hsa-miR-766-3p, hsa-miR-155-5p, hsa-miR-6893-5p, hsa-miR-6499-3p, hsa-miR-764, hsa-miR-558, hsa-miR-455-3p, hsa-miR-3685, hsa-miR-6840-3p, hsa-miR-4712-5p, hsa-miR-3926, hsa-miR-378a-5p, hsa-miR-1207-5p, hsa-miR-328-3p, hsa-miR-1909-3p, hsa-miR-96-5p, hsa-miR-6864-3p, hsa-miR-1915-3p, hsa-miR-616-5p,
hsa-miR-508-5p, hsa-miR-6746-5p, hsa-miR-548s, hsa-miR-3934-5p, hsa-miR-3689c, hsa-miR-6771-3p, hsa-miR-6764-5p, hsa-miR-25-3p, hsa-miR-197-3p, hsa-miR-770-5p, hsa-miR-6727-3p, hsa-miR-1976, hsa-miR-6722-3p, hsa-miR-5690, hsa-miR-4728-5p, hsa-miR-6790-3p, hsa-miR-498-5p, hsa-miR-6747-3p, hsa-miR-6767-3p, hsa-miR-4487, hsa-miR-4763-3p, hsa-miR-377-5p, hsa-miR-7975, hsa-miR-7106-5p, hsa-miR-149-3p,
hsa-miR-384, hsa-miR-6073, hsa-miR-1228-3p, hsa-miR-23b-3p, hsa-miR-92a-3p, hsa-miR-107, hsa-miR-6849-3p, hsa-miR-32-5p, hsa-miR-192-5p, hsa-miR-3190-5p, hsa-miR-6086, hsa-miR-940, hsa-miR-921, hsa-miR-4710, hsa-miR-6771-5p, hsa-miR-193b-3p, hsa-miR-769-5p, hsa-miR-371a-5p, hsa-miR-7703, hsa-miR-6514-3p, hsa-miR-513c-5p, hsa-miR-6785-5p, hsa-miR-590-3p, hsa-miR-3925-3p, hsa-miR-4726-3p,
hsa-miR-3149, hsa-miR-7854-3p, hsa-miR-6847-3p, hsa-miR-6779-5p, hsa-miR-363-3p, hsa-miR-4454, hsa-miR-575, hsa-miR-1301-5p, hsa-miR-1273h-5p, hsa-miR-6808-5p, hsa-miR-371b-5p, hsa-miR-891a-3p, hsa-miR-4722-3p, hsa-miR-550a-5p, hsa-miR-4786-5p, hsa-miR-514b-5p, hsa-miR-6819-3p, hsa-miR-92a-1-5p, hsa-miR-4676-5p, hsa-miR-4684-5p, hsa-miR-3689a-3p, hsa-miR-3689b-3p, hsa-miR-103a-3p, hsa-miR-4537, hsa-miR-372-5p,
hsa-miR-34a-5p, hsa-miR-6821-3p, hsa-miR-214-5p, hsa-miR-3160-3p, hsa-miR-493-3p, hsa-miR-874-5p, hsa-miR-5571-3p, hsa-miR-4294, hsa-miR-373-5p, hsa-miR-7851-3p, hsa-miR-215-5p, hsa-miR-4267, hsa-miR-3174, hsa-miR-3192-5p, hsa-miR-6502-5p, hsa-miR-221-3p, hsa-miR-4279, hsa-miR-4325, hsa-miR-4321, hsa-miR-4775, hsa-miR-571, hsa-miR-4735-5p, hsa-miR-124-3p, hsa-miR-30b-3p, hsa-miR-6813-3p,
hsa-miR-1271-3p, hsa-miR-3672, hsa-miR-6780a-5p, hsa-miR-6851-5p, hsa-miR-7847-3p, hsa-miR-6883-5p, hsa-miR-142-3p, hsa-miR-6516-5p, hsa-miR-6858-3p, hsa-miR-367-3p, hsa-miR-1224-3p, hsa-miR-212-5p, hsa-miR-6811-3p, hsa-miR-7977, hsa-miR-7855-5p, hsa-miR-6799-5p, hsa-miR-3675-3p, hsa-miR-550a-3-5p, hsa-miR-122-3p, hsa-miR-92b-3p
